microRNA set: Cbx3
Species: Mus musculus
Database: miEAA, miRTarBase mature

microRNAs (4):
- mmu-miR-344d-3p
- mmu-miR-344e-3p
- mmu-miR-410-3p
- mmu-miR-466l-3p
